Organism: Pseudomonas aeruginosa PAO1
Source: Gene Ontology annotations
Aspect: biological process
Evidence codes: IEA electronic annotation

Genes annotated directly (1):
- PA0112 (hypothetical protein): involved in, IEA

GO term: heme A biosynthetic process
The chemical reactions and pathways resulting in the formation of heme A, a derivative of heme found in cytochrome aa3.
Identifier: GO:0006784
Synonyms: haem A biosynthesis; haem A biosynthetic process; heme A anabolism; heme A biosynthesis; heme A formation; heme A synthesis
Parent terms: is a heme biosynthetic process
